Organism: Sus scrofa
Source: Gene Ontology annotations
Aspect: biological process
Evidence codes: IBA biological aspect of ancestor; IEA electronic annotation

Genes annotated directly (2):
- INSC (INSC spindle orientation adaptor protein): involved in, IBA
- POU5F1 (POU class 5 homeobox 1): involved in, IEA

GO term: regulation of asymmetric cell division
Any process that modulates the frequency, rate or extent of asymmetric cell division.
Identifier: GO:0009786
Parent terms: is a regulation of cell division
Regulates: regulates asymmetric cell division
